Organism: Canis lupus familiaris
Source: Gene Ontology annotations
Aspect: biological process
Evidence codes: IEA electronic annotation

Genes annotated directly (1):
- AMBRA1 (autophagy and beclin 1 regulator 1): involved in, IEA

GO term: positive regulation of free ubiquitin chain polymerization
Any process that activates or increases the frequency, rate or extent of free ubiquitin chain polymerization.
Identifier: GO:1904544
Synonyms: up regulation of free ubiquitin chain polymerization; up-regulation of free ubiquitin chain polymerization; upregulation of free ubiquitin chain polymerization
Parent terms: is a positive regulation of protein polymerization; is a regulation of free ubiquitin chain polymerization
Regulates: positively regulates free ubiquitin chain polymerization
